Organism: Homo sapiens
Source: Enrichr library Jensen TISSUES
Set type: genes or proteins expressed in a tissue or cell type
Resource: http://tissues.jensenlab.org/

Genes (19):
18S, CD4, CD40LG, CD79A, CD8A, CD99, EPGN, HSPA4, IFNG, LEAP2, LITAF, MIOX, MT-CO1, PIGQ, RHBDL1, TAAR6, TNFRSF11B, TOX4, TPI1

Gene set: Oocyst
